Organism: Homo sapiens
Source: Alliance of Genome Resources disease annotations
Evidence codes: IAGP association of genotype and phenotype; IEA electronic annotation

Associated genes (10):
- AGXT2 (alanine--glyoxylate aminotransferase 2): implicated, IAGP PMID:24186881
- BAD (BCL2 associated agonist of cell death): marker via orthology, IEA based on Bad (Rno)
- BAK1 (BCL2 antagonist/killer 1): marker via orthology, IEA based on Bak1 (Rno)
- BAX (BCL2 associated X, apoptosis regulator): marker via orthology, IEA based on Bax (Rno)
- BBC3 (BCL2 binding component 3): marker via orthology, IEA based on Bbc3 (Rno)
- CASP3 (caspase 3): implicated via orthology, IEA based on Casp3 (Rno)
- EIF3E (eukaryotic translation initiation factor 3 subunit E): implicated via orthology, IEA based on Eif3e (Rno)
- EPAS1 (endothelial PAS domain protein 1): implicated via orthology, IEA based on Epas1 (Rno)
- MDM2 (MDM2 proto-oncogene): marker via orthology, IEA based on Mdm2 (Rno)
- SIRT2 (sirtuin 2): marker via orthology, IEA based on Sirt2 (Rno)

Disease: intermittent claudication
A symptom complex characterized by pain and weakness in SKELETAL MUSCLE group associated with exercise, such as leg pain and weakness brought on by walking. Such muscle limpness disappears after a brief rest and is often relates to arterial STENOSIS; muscle ISCHEMIA; and accumulation of LACTATE.
Identifier: DOID:3669
Synonyms: Charcot's syndrome; intermittent vascular claudication
Parent terms: is a arteriosclerosis; is a Signs and Symptoms
